GO term: poly(A) RNA polymerase activity
Species: Schizosaccharomyces pombe
Database: Gene Ontology annotations
Description: Catalysis of the reaction: ATP + RNA(n) = diphosphate + RNA(n)-3'-adenine ribonucleotide. The primer may be an RNA or DNA fragment, or oligo(A) bearing a 3'-OH terminal group.
Identifier: GO:1990817
Synonyms: polynucleotide adenylyltransferase activity; RNA adenylating enzyme; RNA adenyltransferase activity; RNA adenylyltransferase activity
Parent terms: is a adenylyltransferase activity
Aspect: molecular function
Evidence codes: EXP inferred from experiment; IBA biological aspect of ancestor; IDA direct assay; IEA electronic annotation; IGI genetic interaction; IMP mutant phenotype; ISM sequence model

Genes annotated directly (7):
- atp25 (ATP synthase complex assembly protein atp25): enables, ISM
- cid1 (terminal uridylyltransferase Cid1): enables, EXP PMID:12218190; EXP PMID:22751018; EXP PMID:22885303
- cid11 (poly(A) polymerase Cid11): enables, IEA
- cid12 (poly(A) polymerase Cid12): enables, IDA PMID:20178743; IEA; IBA
- cid13 (cytoplasmic poly(A) polymerase Cid13): enables, IDA (has input suc22; occurs in cytoplasm; part of 3'-UTR-mediated mRNA stabilization) PMID:12062100; IEA
- cid14 (TRAMP complex poly(A) polymerase subunit Cid14): enables, IMP (part of polyadenylation-dependent ncRNA catabolic process) PMID:16478992; IMP (part of nuclear polyadenylation-dependent rRNA catabolic process) PMID:16478992; IDA PMID:17512405; IDA (has input SO:0000646; part of siRNA catabolic process) PMID:28541282; 2 more
- pla1 (mRNA cleavage and polyadenylation specificity factor poly(A) polymerase Pla1): enables, IDA PMID:28096519; IGI with SGD:S000001710 PMID:8692700; IEA; IBA
